GO term: apoptotic process in response to mitochondrial fragmentation
Species: Canis lupus familiaris
Database: Gene Ontology annotations
Description: Any apoptotic process that occurs as a result of mitochondrial fragmentation.
Identifier: GO:0140208
Synonyms: apoptosis in response to mitochondrial fragmentation
Parent terms: is a apoptotic process
Aspect: biological process
Evidence codes: IEA electronic annotation

Genes annotated directly (1):
- BNIP1 (BCL2 interacting protein 1): involved in, IEA
